Hypertrophy
Homo sapiens, miEAA, MNDR precursor

microRNAs (550):
hsa-let-7a-1, hsa-let-7a-2, hsa-let-7a-3, hsa-let-7b, hsa-let-7c, hsa-let-7d, hsa-let-7e, hsa-let-7f-1, hsa-let-7f-2, hsa-let-7g, hsa-let-7i, hsa-mir-1-1, hsa-mir-1-2, hsa-mir-100, hsa-mir-101-1, hsa-mir-101-2, hsa-mir-103a-1, hsa-mir-103a-2, hsa-mir-103b-1, hsa-mir-103b-2, hsa-mir-105-1, hsa-mir-105-2, hsa-mir-106a, hsa-mir-106b, hsa-mir-107,
hsa-mir-10a, hsa-mir-10b, hsa-mir-1179, hsa-mir-1180, hsa-mir-1181, hsa-mir-1183, hsa-mir-1184-1, hsa-mir-1202, hsa-mir-1207, hsa-mir-122, hsa-mir-1224, hsa-mir-1227, hsa-mir-1228, hsa-mir-1229, hsa-mir-1231, hsa-mir-1233-1, hsa-mir-1233-2, hsa-mir-1234, hsa-mir-1236, hsa-mir-124-1, hsa-mir-124-2, hsa-mir-124-3, hsa-mir-1245a, hsa-mir-1245b, hsa-mir-1246,
hsa-mir-1247, hsa-mir-1249, hsa-mir-1256, hsa-mir-1258, hsa-mir-125a, hsa-mir-125b-1, hsa-mir-125b-2, hsa-mir-126, hsa-mir-1260a, hsa-mir-1266, hsa-mir-127, hsa-mir-1271, hsa-mir-1273c, hsa-mir-1275, hsa-mir-128-1, hsa-mir-128-2, hsa-mir-1285-1, hsa-mir-1285-2, hsa-mir-1286, hsa-mir-1287, hsa-mir-129-1, hsa-mir-129-2, hsa-mir-1290, hsa-mir-1293, hsa-mir-1296,
hsa-mir-1297, hsa-mir-1299, hsa-mir-1301, hsa-mir-1302-1, hsa-mir-1302-2, hsa-mir-1302-3, hsa-mir-1302-4, hsa-mir-1302-5, hsa-mir-1302-6, hsa-mir-1302-7, hsa-mir-1302-8, hsa-mir-1303, hsa-mir-1305, hsa-mir-130a, hsa-mir-130b, hsa-mir-132, hsa-mir-1322, hsa-mir-1323, hsa-mir-133a-1, hsa-mir-133a-2, hsa-mir-134, hsa-mir-135a-1, hsa-mir-135a-2, hsa-mir-135b, hsa-mir-136,
hsa-mir-137, hsa-mir-138-1, hsa-mir-138-2, hsa-mir-139, hsa-mir-140, hsa-mir-141, hsa-mir-142, hsa-mir-143, hsa-mir-144, hsa-mir-145, hsa-mir-1469, hsa-mir-146a, hsa-mir-146b, hsa-mir-1471, hsa-mir-147a, hsa-mir-147b, hsa-mir-148a, hsa-mir-148b, hsa-mir-149, hsa-mir-150, hsa-mir-151a, hsa-mir-151b, hsa-mir-152, hsa-mir-153-1, hsa-mir-153-2,
hsa-mir-154, hsa-mir-155, hsa-mir-15a, hsa-mir-15b, hsa-mir-16-1, hsa-mir-16-2, hsa-mir-17, hsa-mir-181a-1, hsa-mir-181a-2, hsa-mir-181b-1, hsa-mir-181b-2, hsa-mir-181c, hsa-mir-181d, hsa-mir-182, hsa-mir-1827, hsa-mir-183, hsa-mir-184, hsa-mir-185, hsa-mir-186, hsa-mir-187, hsa-mir-188, hsa-mir-18a, hsa-mir-18b, hsa-mir-1909, hsa-mir-190a,
hsa-mir-190b, hsa-mir-191, hsa-mir-1915, hsa-mir-192, hsa-mir-193a, hsa-mir-193b, hsa-mir-194-1, hsa-mir-194-2, hsa-mir-195, hsa-mir-196a-1, hsa-mir-196a-2, hsa-mir-196b, hsa-mir-197, hsa-mir-1972-1, hsa-mir-198, hsa-mir-199a-1, hsa-mir-199a-2, hsa-mir-199b, hsa-mir-19a, hsa-mir-19b-1, hsa-mir-19b-2, hsa-mir-200a, hsa-mir-200b, hsa-mir-200c, hsa-mir-202,
hsa-mir-203a, hsa-mir-204, hsa-mir-205, hsa-mir-206, hsa-mir-208a, hsa-mir-208b, hsa-mir-20a, hsa-mir-20b, hsa-mir-21, hsa-mir-210, hsa-mir-211, hsa-mir-2110, hsa-mir-212, hsa-mir-214, hsa-mir-215, hsa-mir-216a, hsa-mir-216b, hsa-mir-217, hsa-mir-218-1, hsa-mir-218-2, hsa-mir-22, hsa-mir-221, hsa-mir-222, hsa-mir-223, hsa-mir-224,
hsa-mir-2355, hsa-mir-23a, hsa-mir-23b, hsa-mir-24-1, hsa-mir-24-2, hsa-mir-25, hsa-mir-26a-1, hsa-mir-26a-2, hsa-mir-26b, hsa-mir-27a, hsa-mir-27b, hsa-mir-28, hsa-mir-2861, hsa-mir-296, hsa-mir-297, hsa-mir-298, hsa-mir-299, hsa-mir-29a, hsa-mir-29b-1, hsa-mir-29b-2, hsa-mir-29c, hsa-mir-300, hsa-mir-301a, hsa-mir-301b, hsa-mir-302a,
hsa-mir-302b, hsa-mir-302c, hsa-mir-302d, hsa-mir-302e, hsa-mir-302f, hsa-mir-30a, hsa-mir-30b, hsa-mir-30c-1, hsa-mir-30c-2, hsa-mir-30d, hsa-mir-30e, hsa-mir-31, hsa-mir-3130-1, hsa-mir-3130-2, hsa-mir-3148, hsa-mir-3151, hsa-mir-3163, hsa-mir-3179-1, hsa-mir-3179-2, hsa-mir-3179-3, hsa-mir-3186, hsa-mir-3196, hsa-mir-32, hsa-mir-320a, hsa-mir-320b-1,
hsa-mir-320b-2, hsa-mir-320c-1, hsa-mir-320c-2, hsa-mir-320d-1, hsa-mir-320d-2, hsa-mir-320e, hsa-mir-323a, hsa-mir-323b, hsa-mir-324, hsa-mir-325, hsa-mir-326, hsa-mir-328, hsa-mir-329-1, hsa-mir-329-2, hsa-mir-330, hsa-mir-331, hsa-mir-335, hsa-mir-337, hsa-mir-338, hsa-mir-339, hsa-mir-33a, hsa-mir-33b, hsa-mir-340, hsa-mir-342, hsa-mir-345,
hsa-mir-346, hsa-mir-34a, hsa-mir-34b, hsa-mir-34c, hsa-mir-361, hsa-mir-362, hsa-mir-363, hsa-mir-365a, hsa-mir-365b, hsa-mir-367, hsa-mir-369, hsa-mir-370, hsa-mir-371a, hsa-mir-372, hsa-mir-373, hsa-mir-374a, hsa-mir-374b, hsa-mir-376a-1, hsa-mir-376a-2, hsa-mir-376b, hsa-mir-376c, hsa-mir-377, hsa-mir-378a, hsa-mir-378b, hsa-mir-378c,
hsa-mir-378d-1, hsa-mir-378d-2, hsa-mir-378e, hsa-mir-378f, hsa-mir-378g, hsa-mir-378h, hsa-mir-378i, hsa-mir-379, hsa-mir-381, hsa-mir-382, hsa-mir-383, hsa-mir-384, hsa-mir-3940, hsa-mir-409, hsa-mir-410, hsa-mir-411, hsa-mir-421, hsa-mir-422a, hsa-mir-423, hsa-mir-424, hsa-mir-425, hsa-mir-4257, hsa-mir-429, hsa-mir-4306, hsa-mir-431,
hsa-mir-432, hsa-mir-433, hsa-mir-448, hsa-mir-449a, hsa-mir-449b, hsa-mir-449c, hsa-mir-450a-1, hsa-mir-450a-2, hsa-mir-450b, hsa-mir-451a, hsa-mir-451b, hsa-mir-452, hsa-mir-454, hsa-mir-455, hsa-mir-483, hsa-mir-484, hsa-mir-485, hsa-mir-486-1, hsa-mir-487a, hsa-mir-487b, hsa-mir-488, hsa-mir-489, hsa-mir-490, hsa-mir-491, hsa-mir-492,
hsa-mir-493, hsa-mir-494, hsa-mir-495, hsa-mir-497, hsa-mir-498, hsa-mir-499a, hsa-mir-499b, hsa-mir-500a, hsa-mir-500b, hsa-mir-501, hsa-mir-502, hsa-mir-503, hsa-mir-504, hsa-mir-505, hsa-mir-506, hsa-mir-507, hsa-mir-508, hsa-mir-509-1, hsa-mir-509-2, hsa-mir-509-3, hsa-mir-510, hsa-mir-511, hsa-mir-512-1, hsa-mir-512-2, hsa-mir-513a-1,
hsa-mir-513a-2, hsa-mir-513b, hsa-mir-513c, hsa-mir-514a-1, hsa-mir-514a-2, hsa-mir-514a-3, hsa-mir-515-1, hsa-mir-515-2, hsa-mir-516a-1, hsa-mir-516a-2, hsa-mir-516b-1, hsa-mir-516b-2, hsa-mir-517a, hsa-mir-517c, hsa-mir-518a-1, hsa-mir-518a-2, hsa-mir-518b, hsa-mir-518c, hsa-mir-518e, hsa-mir-518f, hsa-mir-519a-1, hsa-mir-519a-2, hsa-mir-519b, hsa-mir-519c, hsa-mir-519d,
hsa-mir-519e, hsa-mir-520a, hsa-mir-520b, hsa-mir-520c, hsa-mir-520d, hsa-mir-520e, hsa-mir-520f, hsa-mir-520g, hsa-mir-520h, hsa-mir-521-1, hsa-mir-521-2, hsa-mir-522, hsa-mir-523, hsa-mir-524, hsa-mir-525, hsa-mir-526a-1, hsa-mir-526a-2, hsa-mir-526b, hsa-mir-527, hsa-mir-532, hsa-mir-539, hsa-mir-542, hsa-mir-544a, hsa-mir-544b, hsa-mir-545,
hsa-mir-548a-1, hsa-mir-548a-2, hsa-mir-548a-3, hsa-mir-548b, hsa-mir-548c, hsa-mir-548d-1, hsa-mir-548d-2, hsa-mir-550a-1, hsa-mir-550a-2, hsa-mir-550a-3, hsa-mir-550b-1, hsa-mir-550b-2, hsa-mir-551a, hsa-mir-552, hsa-mir-557, hsa-mir-561, hsa-mir-564, hsa-mir-567, hsa-mir-569, hsa-mir-570, hsa-mir-571, hsa-mir-572, hsa-mir-574, hsa-mir-575, hsa-mir-577,
hsa-mir-582, hsa-mir-583, hsa-mir-584, hsa-mir-589, hsa-mir-590, hsa-mir-591, hsa-mir-592, hsa-mir-593, hsa-mir-595, hsa-mir-596, hsa-mir-598, hsa-mir-599, hsa-mir-600, hsa-mir-601, hsa-mir-602, hsa-mir-603, hsa-mir-605, hsa-mir-608, hsa-mir-610, hsa-mir-611, hsa-mir-612, hsa-mir-614, hsa-mir-615, hsa-mir-616, hsa-mir-617,
hsa-mir-619, hsa-mir-621, hsa-mir-622, hsa-mir-624, hsa-mir-625, hsa-mir-627, hsa-mir-628, hsa-mir-629, hsa-mir-630, hsa-mir-632, hsa-mir-633, hsa-mir-635, hsa-mir-636, hsa-mir-637, hsa-mir-638, hsa-mir-640, hsa-mir-641, hsa-mir-642a, hsa-mir-642b, hsa-mir-646, hsa-mir-647, hsa-mir-648, hsa-mir-650, hsa-mir-652, hsa-mir-654,
hsa-mir-655, hsa-mir-657, hsa-mir-658, hsa-mir-659, hsa-mir-660, hsa-mir-661, hsa-mir-662, hsa-mir-663a, hsa-mir-663b, hsa-mir-664a, hsa-mir-668, hsa-mir-671, hsa-mir-675, hsa-mir-7-1, hsa-mir-7-2, hsa-mir-7-3, hsa-mir-708, hsa-mir-711, hsa-mir-718, hsa-mir-744, hsa-mir-758, hsa-mir-760, hsa-mir-765, hsa-mir-766, hsa-mir-767,
hsa-mir-769, hsa-mir-873, hsa-mir-874, hsa-mir-885, hsa-mir-9-1, hsa-mir-9-2, hsa-mir-9-3, hsa-mir-922, hsa-mir-92a-1, hsa-mir-92a-2, hsa-mir-92b, hsa-mir-93, hsa-mir-933, hsa-mir-935, hsa-mir-938, hsa-mir-941-1, hsa-mir-941-3, hsa-mir-941-4, hsa-mir-942, hsa-mir-944, hsa-mir-95, hsa-mir-96, hsa-mir-98, hsa-mir-99a, hsa-mir-99b
